Organism: Saccharomyces cerevisiae S288C
Source: Gene Ontology annotations
Aspect: molecular function
Evidence codes: IEA electronic annotation

Genes annotated directly (1):
- CCH1: enables, IEA

Further genes annotated to more specific terms (30):
ATP1 ATP14 ATP15 ATP16 ATP17 ATP18 ATP19 ATP2 ATP20 ATP3 ATP4 ATP5 ATP6 ATP7 ATP8 BXI1 CSC1 CSG2 GEF1 MID1 OLI1 PHM7 POR1 POR2 RSN1
SPO75 TIM11 TOK1 YCR023C YVC1

GO term: monoatomic ion channel activity
Enables the facilitated diffusion of a monoatomic ion (by an energy-independent process) by passage through a transmembrane aqueous pore or channel without evidence for a carrier-mediated mechanism. May be either selective (it enables passage of a specific ion only) or non-selective (it enables passage of two or more ions of same charge but different size).
Identifier: GO:0005216
Parent terms: is a monoatomic ion transmembrane transporter activity; is a channel activity
Child terms with annotated genes: voltage-gated monoatomic ion channel activity (6); monoatomic anion channel activity (4); monoatomic cation channel activity (27); mechanosensitive monoatomic ion channel activity (1); ligand-gated monoatomic ion channel activity (6)
